# CCNE2

Organism: Homo sapiens
Source: miEAA, NPInter precursor

microRNAs (5):
hsa-mir-6838 hsa-mir-181c hsa-mir-181d hsa-mir-196a-2 hsa-mir-98
